# adrenocortical carcinoma

Organism: Danio rerio
Source: Alliance of Genome Resources disease annotations
Evidence codes: IEA electronic annotation

An adrenal cortex cancer that forms in the outer layer of tissue of the adrenal gland and that has material basis in abnormally proliferating cells derives from epithelial cells.

Associated genes (1):
- tp53 (tumor protein p53): implicated via orthology, IEA based on TP53 (Hsa)

Identifier: DOID:3948
Synonyms: adrenal cortex carcinoma; adrenal cortical carcinoma; adrenal cortical carcinomas; adrenocortical carcinomas; carcinoma of the adrenal cortex
Parent terms: is a adenocarcinoma; is a adrenal cortex cancer
